Organism: Caenorhabditis elegans
Source: WormEnrichr library Coexpression Predicted GO Molecular Function 2018
Set type: genes predicted for the term from their co-expression with genes already linked to it

Genes (167):
D2063.1, hgap-2, cest-26, ugt-41, pdi-2, C38H2.2, bre-1, daf-8, phy-2, tps-2, sca-1, zipt-2.1, F41E7.2, cest-17, dcar-1, pgph-3, fat-2, R08F11.1, mecr-2, acl-12, cest-24, bre-2, unc-51, acox-1.6, cpna-1,
emb-8, unc-116, rga-9, cpr-3, gcp-2.1, pezo-1, prx-6, egl-15, gck-4, cest-12, swt-1, paf-2, aat-3, unc-53, ctl-2, vhp-1, nhx-4, acdh-7, hsp-3, ech-1.1, mrp-1, dnj-7, D2030.2, mrp-5, cst-2,
ptc-3, spl-2, asp-4, tub-2, sma-10, alh-3, ceeh-2, sma-5, best-3, ipla-2, ctsa-1.1, acdh-10, tbc-14, F54D1.6, Y47G6A.5, bar-1, gon-2, magi-1, atgp-1, let-413, ebp-1, eps-8, ech-1.2, fshr-1, C14B9.2,
sma-9, nhr-3, F40B5.2, sulp-2, gob-1, ZK550.6, lrp-1, R11F4.1, gpdh-2, clp-4, abhd-3.1, hpo-11, lin-17, R09E10.5, sulp-8, Y32F6B.1, grh-1, tdo-2, daf-22, F47E1.2, pck-2, unc-32, cpt-2, etr-1, Y87G2A.2,
dapk-1, egl-44, ugt-14, plx-1, uso-1, rme-1, ceeh-1, alh-4, kpc-1, ugt-5, cyp-34A2, F47B7.2, haf-7, cyp-35C1, F25E2.3, siah-1, dlg-1, eef-1A.2, K05B2.4, cam-1, ugt-51, ugt-33, cpt-5, maoc-1, T04B8.5,
spl-3, ver-3, par-1, cyp-34A9, chd-3, blmp-1, cpt-1, tag-196, dach-1, acn-1, nhx-9, acox-3, fat-5, cpt-4, bus-8, yap-1, ctl-1, B0395.3, piki-1, myrf-2, catp-1, crt-1, cyp-33C7, cysl-1, lgmn-1,
acox-1.1, pek-1, dhrs-4, ttyh-1, uggt-1, pbo-4, let-268, T20B3.1, cdf-2, cyp-34A5, vglu-2, prx-5, pgp-3, gid-2, fat-6, F13D11.4, Y105E8B.9

Set: carnitine O-palmitoyltransferase activity (GO:0004095)
